phosphatidylinositol-3-phosphate biosynthetic process
Drosophila melanogaster, Gene Ontology annotations

The chemical reactions and pathways resulting in the formation of phosphatidylinositol-3-phosphate, a phosphatidylinositol monophosphate carrying the phosphate group at the 3-position.

Identifier: GO:0036092
Synonyms: phosphatidylinositol-3-phosphate anabolism; phosphatidylinositol-3-phosphate biosynthesis; phosphatidylinositol-3-phosphate formation; phosphatidylinositol-3-phosphate synthesis; PI(3)P biosynthesis; PtdIns3P biosynthesis
Parent terms: is a phosphatidylinositol phosphate biosynthetic process
Aspect: biological process
Evidence codes: IBA biological aspect of ancestor; IEA electronic annotation; NAS non-traceable author statement

Genes annotated directly (9):
- Atg14 (Autophagy-related 14): involved in, NAS PMID:22562043
- Atg6 (Autophagy-related 6): involved in, NAS PMID:22562043
- CG42271 (uncharacterized protein): involved in, IEA
- FIG4 (FIG4 phosphoinositide 5-phosphatase): involved in, IEA
- Pi3K59F (Phosphatidylinositol 3-kinase 59F): involved in, NAS PMID:22562043; IBA; IEA
- Pi3K68D (Phosphatidylinositol 3-kinase 68D): involved in, IBA; IEA
- Pi3K92E (Phosphatidylinositol 3-kinase 92E): involved in, IBA; IEA
- Uvrag (UV-resistance associated gene): involved in, IBA
- Vps15 (Vacuolar protein sorting 15): involved in, NAS PMID:22562043

Complexes and other annotated entities (2):
- Class IA phosphatidylinositol 3-kinase complex: involved in, IEA
- Phosphatidylinositol 3-kinase complex, class III, ATG14 variant: involved in, NAS PMID:22562043
